microglial cell activation involved in immune response
Macaca mulatta, Gene Ontology annotations

The change in morphology and behavior of a microglial cell resulting from exposure to a cytokine, chemokine, cellular ligand, or soluble factor, leading to the initiation or perpetuation of an immune response.

Identifier: GO:0002282
Parent terms: is a microglial cell activation; is a macrophage activation involved in immune response
Aspect: biological process
Evidence codes: IBA biological aspect of ancestor; IEA electronic annotation

Genes annotated directly (1):
- TYROBP (transmembrane immune signaling adaptor TYROBP): involved in, IBA

Genes annotated directly: involved in, IEA (4):
TREM2 GRN IL33 CX3CR1
